Organism: Homo sapiens
Source: Enrichr library Rare Diseases AutoRIF ARCHS4 Predictions
Set type: genes associated with a disease
Resource: https://amp.pharm.mssm.edu/geneshot/

Genes (200):
MBL2, CDHR2, C9, KHK, CABLES1, PKM, CDC42BPB, GANAB, HPD, PTMS, OTC, CFHR2, GLUD1, ATRN, AFM, NAV2, G6PC1, ITIH1, ANKRD52, AMBP, INF2, MYO1C, MYO1E, CLCN7, MOGAT2,
CYP2D6, SELENON, CRTAP, P4HB, DYNC1H1, YAP1, NOMO1, PXDC1, C1orf115, TM9SF3, ADIPOR2, SPTBN1, SLC4A2, F2, CPB2, TTYH3, MLEC, VAV2, NIBAN2, LAMP1, SLC39A5, ITIH4, SLC45A2, NOP9, U2AF2,
CES2, TJP2, MFSD12, GATAD2A, APH1A, HNRNPL, GYS2, SEPTIN9, UGT2B7, RRBP1, LMNB2, DAB2IP, MAT1A, HSD17B6, APOA5, SLC2A2, CTNNA1, ANPEP, PTBP1, ADH6, NACC1, MTTP, ALDH4A1, BAG6, C3P1,
EIF4G1, LSS, PTTG1IP, PIP5K1A, ZDHHC5, SENP3, KIRREL1, SH3PXD2A, DPYS, BACE2, SLC25A47, RAD23B, PTPN11, CENPB, SLC24A5, ATP1A1, CDHR5, SYDE1, GLYCTK, ERF, SERPINC1, CD81, MMP14, AGXT, FOXM1,
IPO7, APP, ARHGEF11, PLG, SH3BP4, NFE2L1, SZRD1, TIMP2, ABL1, NDST1, ORM2, KHSRP, FGL1, SLC28A1, HDLBP, GNB1, CYP2C8, ZFP91, NAGLU, NBL1, LRRC59, HNRNPUL1, BCAR1, ZC3H7B, FTCD,
MST1, CYP2E1, NR1H4, GJB1, ACSM5, SNX33, SURF4, SLC39A7, PAH, MOGS, C8A, FBXL19, SNX9, TPM4, PLCB3, INCENP, AKT1S1, OSGIN1, C4BPA, CARM1, F9, CALR, CYP4F2, ARHGAP35, CTNNB1,
GNG12, FSCN1, MGAT4B, CDK2, SLC5A9, DCT, ADH1A, CYP2C18, SLC39A14, RANGAP1, PCK1, ALDOB, CHMP4B, CFB, NR1I2, CERS2, NECTIN2, TAOK2, TBC1D16, FUBP3, STK24, TMEM63B, LMNB1, VAT1, TYR,
PCK2, GALNT2, SEC16B, SEC61A1, C8B, FAM168B, HPR, NUCB1, TFAP2A, AP3D1, PHRF1, GBA3, APOC4-APOC2, SLC22A1, PLOD3, CYP2C9, CREB3L3, SDF4, PRAP1, COL18A1, ORM1, HDGF, PROC, ACTN4, SELENOP

Set: Giant congenital nevus
